Phenotype: pale kidney
Species: Mus musculus
Database: Mouse Genome Informatics, Mammalian Phenotype annotations of single-gene genotypes
Description: kidney lacks normal reddish coloration; often occurs with a bloodless or reduced vasculature condition
Identifier: MP:0004969
Parent terms: is a abnormal kidney morphology

Genes whose perturbation gives this phenotype (35):
- Actn4 (actinin alpha 4): Actn4<tm1Mrpk>/Actn4<tm1Mrpk> PMID:12782671
- Zfp950 (zinc finger protein 950): Zfp950<Gt(ROSA)76Sor>/Zfp950<Gt(ROSA)76Sor> PMID:17143286
- Rrm2b (ribonucleotide reductase M2 B (TP53 inducible)): Rrm2b<Gt(OST85254)Lex>/Rrm2b<Gt(OST85254)Lex> PMID:15723268; Rrm2b<em1Mem>/Rrm2b<em1Mem> PMID:32876667; Rrm2b<em2Mem>/Rrm2b<em2Mem> PMID:32876667
- Fah (fumarylacetoacetate hydrolase): Fah<tm1Mgo>/Fah<tm1Mgo> PMID:7545495
- Glis2 (GLIS family zinc finger 2): Glis2<tm1Amj>/Glis2<tm1Amj> PMID:18227149
- Tiparp (TCDD-inducible poly(ADP-ribose) polymerase): Tiparp<Gt(ROSA)79Sor>/Tiparp<Gt(ROSA)79Sor> PMID:17143286
- Ptgs2 (prostaglandin-endoperoxide synthase 2): Ptgs2<tm1Unc>/Ptgs2<tm1Unc> PMID:10342859; Ptgs2<tm1Unc>/Ptgs2<tm1Unc> PMID:12428686; Ptgs2<tm1Jed>/Ptgs2<tm1Jed> PMID:16732282; 1 more
- Xdh (xanthine dehydrogenase): Xdh<tm1Fink>/Xdh<tm1Fink> PMID:15528468
- Col4a4 (collagen, type IV, alpha 4): Col4a4<m1Btlr>/Col4a4<m1Btlr> PMID:21196518; Col4a4<bwk>/Col4a4<bwk> PMID:24522496
- Pdss2 (prenyl (solanesyl) diphosphate synthase, subunit 2): Pdss2<kd>/Pdss2<kd> PMID:5098070
- Uox (urate oxidase): Uox<tm1Bay>/Uox<tm1Bay> PMID:8290593
- Golm1 (golgi membrane protein 1): Golm1<Gt(KST273)Byg>/Golm1<Gt(KST273)Byg> PMID:18830387
- Br (brachyrrhine): Br/Br<+>
- Foxp3 (forkhead box P3): Foxp3<sf>/Y PMID:2053595; Foxp3<sf>/Y PMID:2320565
- Gne (glucosamine (UDP-N-acetyl)-2-epimerase/N-acetylmannosamine kinase): Gne<tm1.1Masn>/Gne<tm1.1Masn> PMID:22253810
- Hsd17b2 (hydroxysteroid (17-beta) dehydrogenase 2): Hsd17b2<tm1Mpo>/Hsd17b2<tm1Mpo> PMID:18048640
- Zfp36l2 (zinc finger protein 36, C3H type-like 2): Zfp36l2<tm2Pjb>/Zfp36l2<tm2Pjb> PMID:19633199
- Kmt2a (lysine (K)-specific methyltransferase 2A): Kmt2a<tm2(MLLT3)Thr>/Kmt2a<+> PMID:10393173
- Myo1e (myosin IE): Myo1e<tm1.1Flv>/Myo1e<tm1.1Flv> PMID:19005011
- Sgpl1 (sphingosine phosphate lyase 1): Sgpl1<Gt(ROSA)78Sor>/Sgpl1<Gt(ROSA)78Sor> PMID:17143286
- Aqp11 (aquaporin 11): Aqp11<tm1Lex>/Aqp11<tm1Lex> PMID:16107722; Aqp11<sjds>/Aqp11<sjds> PMID:18701606; Aqp11<sjds>/Aqp11<tm1Lex> PMID:18701606
- Mocos (molybdenum cofactor sulfurase): Mocos<em2(IMPC)Ics>/Mocos<em2(IMPC)Ics> PMID:35372998
- Bcl2 (B cell leukemia/lymphoma 2): Bcl2<tm1Dlo>/Bcl2<tm1Dlo> PMID:8170972; Bcl2<tm1Sjk>/Bcl2<tm1Sjk> PMID:8402909; Bcl2<tm1Tsu>/Bcl2<tm1Tsu> PMID:7812968
- Col4a3 (collagen, type IV, alpha 3): Col4a3<tm1Dec>/Col4a3<tm1Dec> PMID:8956999
- Vegfa (vascular endothelial growth factor A): Vegfa<tm1Pec>/Vegfa<tm1Pec> PMID:12039984
- Tns1 (tensin 1): Tns1<tm1Efu>/Tns1<tm1Efu> PMID:9087448
- Chd2 (chromodomain helicase DNA binding protein 2): Chd2<Gt(RRBO46)Byg>/Chd2<+> PMID:16810678
- Fryl (FRY like transcription coactivator): Fryl<Gt(Ayu21-T312)Imeg>/Fryl<Gt(Ayu21-T312)Imeg> PMID:29409347
- Lipa (lipase A, lysosomal acid type): Lipa<tm1Hodu>/Lipa<tm1Hodu> PMID:11290820
- Arid5b (AT-rich interaction domain 5B): Arid5b<Gt(ROSA)75Sor>/Arid5b<Gt(ROSA)75Sor> PMID:17143286
- Lgmn (legumain): Lgmn<tm1Cptr>/Lgmn<tm1Cptr> PMID:21292981
- Col4a5 (collagen, type IV, alpha 5): Col4a5<tm1Yseg>/Col4a5<+> PMID:15153557; Col4a5<tm1Yseg>/Y PMID:15153557
- Pik3c2a (phosphatidylinositol-4-phosphate 3-kinase catalytic subunit type 2 alpha): Pik3c2a<Gt(OST288105)Lex>/Pik3c2a<Gt(OST288105)Lex> PMID:20974805
- Wwtr1 (WW domain containing transcription regulator 1): Wwtr1<tm1Whun>/Wwtr1<tm1Whun> PMID:17251353; Wwtr1<tm1Hku>/Wwtr1<tm1Hku> PMID:18172001
- Ttc7 (tetratricopeptide repeat domain 7): Ttc7<fsn-Jic>/Ttc7<fsn-Jic> PMID:16093647
